Diabetic Neuropathies
Homo sapiens, Enrichr library DisGeNET

Set type: genes associated with a disease
Resource: https://www.disgenet.org

Genes (84):
ACSL1 AGFG1 ENO2 GSTT1 MIR199A2 PARP1 ALB SHH SLC6A6 GSTM1 IL1B NGF HGF RPS19 INSR MME GRM5 UCP2 PGF UCP3 PSMD9 BECN1 GPX1 MMP2 TXN
CSF3 ZKSCAN7 NTF3 ATP1A1 BDKRB1 TNFRSF11B SLC5A5 MIR199A1 RPAIN CHRM2 IGF1 ARIH1 NRG1 LRRK2 TRPV1 TLR5 PRKCD CAT SERPINE2 TGFB1 NGFR THBD TGFB3 CNR1 HHIP
SGK1 MAPK14 RIPK1 XIAP NPY RALBP1 SOD2 DCAF1 LEPR TRPA1 RELA MPZ CASP3 TNFSF11 PTGS2 GAL MBP SREBF1 NTRK1 TLR4 TTR TGFB2 BDNF ALOX15 APOE
EPOR AGER PNPLA6 AKR1B1 MMP9 VEGFA PLAT BAD TNF
